Organism: Homo sapiens
Source: Human Phenotype Ontology gene annotations

Genes with this phenotype in their diseases (14):
- ANO3 (anoctamin 3): Cranio-cervical dystonia with laryngeal and upper-limb involvement (ORPHA:420485, occasional)
- DDX3X (DEAD-box helicase 3 X-linked): Toriello-Carey syndrome (ORPHA:3338, occasional)
- DHCR7 (7-dehydrocholesterol reductase): Smith-Lemli-Opitz syndrome (ORPHA:818, frequent)
- KRT14 (keratin 14): Autosomal dominant generalized epidermolysis bullosa simplex, severe form (ORPHA:79396, occasional)
- KRT5 (keratin 5): Autosomal dominant generalized epidermolysis bullosa simplex, severe form (ORPHA:79396, occasional)
- LONP1 (lon peptidase 1, mitochondrial): CODAS syndrome (ORPHA:1458, occasional)
- MKS1 (MKS transition zone complex subunit 1): Meckel syndrome, type 1 (OMIM:249000)
- MYMK (myomaker, myoblast fusion factor): Carey-Fineman-Ziter syndrome (ORPHA:1358, occasional)
- MYMX (myomixer, myoblast fusion factor): Carey-Fineman-Ziter syndrome (ORPHA:1358, occasional)
- NEK1 (NIMA related kinase 1): short-rib thoracic dysplasia 6 with or without polydactyly (OMIM:263520)
- RAI1 (retinoic acid induced 1): Smith-Magenis syndrome (OMIM:182290, frequent)
- RSPO2 (R-spondin 2): Tetraamelia-multiple malformations syndrome (ORPHA:3301, frequent)
- TBX4 (T-box transcription factor 4): Tetraamelia-multiple malformations syndrome (ORPHA:3301, frequent)
- WNT3 (Wnt family member 3): Tetraamelia-multiple malformations syndrome (ORPHA:3301, frequent)

Further genes annotated to more specific terms (222):
ABCD3 ADAMTSL2 ADARB1 AFF4 AHDC1 ALPK3 AMER1 ANG ANXA11 APC ARSL ARVCF ASAH1 ASXL3 ATP6V1E1 ATXN2 BCL11A BRF1 BTD C2CD3 CACNA1C CAPN15 CASR CAT CCNF
CDKN2A CENPE CFAP410 CHCHD10 CHD7 CHEK2 CHMP2B CILK1 COL12A1 COMT CREBBP CTLA4 CTSK DAO DCTN1 DDRGK1 DLK1 DOT1L DTYMK DYNC2H1 DYNC2I1 DYNC2I2 DYNC2LI1 EDN1 EFL1
EIF4A3 EP300 EPCAM EPHB4 ERBB4 EXTL3 FBN1 FBXW7 FERMT1 FGF10 FGFR2 FGFR3 FIG4 FLNA FLNB FLVCR1 FOXE1 FRAS1 FREM2 FUS GABRG2 GALC GBA1 GIPC1 GLE1
GLI3 GLT8D1 GMNN GP1BB GRIN2A GRIP1 H3-3A H3-3B HAAO HDAC4 HIRA HLA-DPA1 HLA-DPB1 HNRNPA1 HNRNPR HOXD13 HS3ST6 HSPG2 HYLS1 IDH1 IFT80 INTU JMJD1C KANSL1 KAT6A
KAT6B KCNMA1 KDM2B KDM6B KIF22 KIF7 KRAS LAMA3 LAMB3 LAMC2 LBR LMNA LRP12 LRP4 LTBP3 LTBP4 MAP3K7 MATR3 MDM2 MEG3 MEIS2 MGP MID1 MIR140 MLH1
MSH2 MSH6 MT-CYB NEFH NFIX NIN NLRP1 NOTCH2NLC NOTCH3 NRCAM NUTM2B-AS1 OPTN ORC6 PCNT PFN1 PHIP PIK3CA PKDCC PLG PLP1 PMS1 PMS2 POLR1A POLR3A POR
PORCN PPM1D PRMT7 PRNP PRPH PRRX1 PRTN3 PSAP PTH1R PTPN22 PUF60 RAF1 RALGAPA1 REL RFX7 RILPL1 ROBO1 RPL10 RREB1 RSPO1 RTL1 SATB2 SCARF2 SCN4A SEC24C
SEMA3E SERPING1 SETBP1 SF3B4 SIAH1 SLC26A2 SMAD2 SMAD4 SNIP1 SOD1 SOX4 SOX9 SPINK5 SPTBN1 SQSTM1 SRPX2 SYT1 TAF1 TAF15 TARDBP TBC1D32 TBK1 TBX1 TBX3 TCTN3
TGFBR2 TM2D3 TMEM63B TONSL TP53 TREM2 TSPYL1 UBE3B UBQLN2 UFC1 UFD1 UNC13A VAPB VCP VPS13B WDR35 WRN XPNPEP2 XPO1 ZBTB7A ZIC3 ZNF699

Phenotype: Abnormality of the larynx
An abnormality of the larynx.
Identifier: HP:0001600
Synonyms: Laryngeal abnormalities; Laryngeal anomalies
Parent terms: is a Abnormality of the upper respiratory tract
Child terms with annotated genes: Abnormal larynx morphology (172); Abnormal larynx physiology (47); Neoplasm of the larynx (17)
